hypomyelinating leukodystrophy 10
Caenorhabditis elegans, Alliance of Genome Resources disease annotations

A hypomyelinating leukodystrophy characterized by autosomal recessive inheritance of progressive postnatal microcephaly, severely delayed psychomotor development and hypomyelination that has material basis in homozygous mutation in the PYCR2 gene on chromosome 1q42.

Identifier: DOID:0060788
Synonyms: HLD10
Parent terms: is a autosomal recessive disease; is a hypomyelinating leukodystrophy
Evidence codes: IEA electronic annotation

Associated genes (1):
- pycr-1 (Pyrroline-5-carboxylate reductase): implicated via orthology, IEA based on PYCR2 (Hsa)
